Organism: Homo sapiens
Source: Harmonizome dataset DepMap CRISPR Gene Dependency
Set type: cell line
Association: gene-cell line associations by sensitivity of cell line to gene knockdown
Measurement: relative cell proliferation

Genes (885):
TRIQK, AIM2, LRRTM4, CLEC2D, TMEM106B, VEGFD, LRRTM1, MAGI2, SERPINE2, LBX2, CDX4, ABHD18, KIR3DL3, CLEC4F, CCL21, APOBEC3B, GSN, UACA, CD14, TRIM5, SUSD5, GRM7, VASN, PLPP3, MYL7,
ZNF528, ZC2HC1B, CCT6B, EFEMP1, RAVER2, ZNF568, IL15RA, CLSTN1, RHCG, EPAS1, PLD4, SCN2A, RASSF4, KCNIP1, CASP9, GCNT4, ELANE, PFKFB1, CST5, SDK1, TSPYL1, SGK2, LRRC70, CALHM1, CAMK1D,
ERI2, TEAD2, LRRD1, ARRDC2, RGS10, PTPRM, ZNF616, SIDT2, AZU1, ZBTB24, SIRPB2, CNTNAP5, PATE4, MUC7, ARFIP2, TMEM59, PROX2, CKM, CAGE1, TRIM71, WTIP, ABHD2, ARRB1, WDR72, MTHFSD,
ITGAL, POGLUT3, PODXL, SLC25A4, TMEM254, TUBA8, CXorf65, CDH23, SGK1, MTHFD2L, PIAS2, LILRA4, POSTN, KLF11, KLHL26, STAG3, MIP, DNAJB14, CHRDL1, RHAG, SH3BGRL, SORCS2, CA11, VMO1, ZNF251,
TMEM101, CYP2D6, CD82, ROBO1, PUDP, EFNA5, TMEM8B, MINDY3, IL17RD, GPR174, GRPEL2, DENND2A, GZMB, TGFBR3, PXDC1, ANKRD22, AP4E1, CPS1, ATP1B4, LIPH, SHISAL1, PGBD4, PPP2R5B, MAT1A, LMX1A,
ADCYAP1R1, KRTAP20-2, SCD5, PRR15L, KPRP, NR5A1, P3H2, SYCE1, GNG4, CD8A, RIN1, NCLN, DCST1, RTN4, NUMBL, PLK3, HDHD3, VMAC, GRHL3, MSRB1, ZDHHC1, LIAT1, ZNF391, RAB33A, QNG1,
LRRC36, IRAK3, TXNDC8, SLC6A2, SPPL2C, RDH13, TGM6, TNFRSF14, NINJ1, PPM1N, OSR2, CDC50B, CAMKK1, FAM53B, ACOT12, PACRGL, CCL24, ITGA2, BTN2A2, LMNTD2, TLNRD1, RARB, CLCN1, SPATA13, TRPM8,
EFCAB7, CBX3, KLHL13, ZBTB42, CYGB, CNGB1, FAM181A, SLC25A34, ZC3H6, OAS3, KIF6, GCNT2, MS4A10, CES4A, PCDHGC5, RNF44, LOXL1, PLA1A, ZNF600, SLC13A5, GIMAP8, SYT1, SEMG1, NAP1L3, CRX,
TOMM20L, INKA1, PNMA2, MANBA, MUSK, FLOT2, VCPKMT, CD209, NRN1, NPAS3, SETD3, SSTR5, TMEM232, IGFBP3, TNFRSF10C, GALNT5, CABS1, ADSS1, RNF112, SELENOS, SLC2A12, SECISBP2L, GLA, SLC39A8, GJB7,
PAPPA, NEMF, SOS2, TMTC2, GAL3ST3, TXNDC5, B4GALT5, ACTRT1, THTPA, RBMXL3, RSRC1, RBM7, PPTC7, SGCG, SLC27A2, SHC3, BCKDK, SH2D2A, SCGN, B4GALT3, YLPM1, THSD4, IGF1, GDF5, GYPE,
AKIP1, BHLHE41, GAPT, SYTL4, INPP5E, POLL, GALNT8, FGL1, ZBTB7C, RAD21L1, FAM110A, GRXCR1, CIDEB, RRAGB, NUDT7, TRPM4, SERPINB10, MADCAM1, PLA2G6, SLC1A4, RFPL2, ATP13A4, FAM24A, DIPK1C, PI16,
PHLDA3, MUC17, DCAF4L2, POC1B, CTNNA2, DEFB127, CEP19, SPATA25, FGFBP3, AMPH, GORASP2, GALK2, CEACAM1, LDHAL6B, KCNJ13, DIP2C, ZSCAN32, TSSK1B, ACSL6, BZW2, KIF7, XIRP1, PF4, SPTLC3, HIGD1A,
INPP5F, STX2, HEXB, ECHDC2, STMN4, TRIM46, CDH9, GASK1B, RASGRP4, PPP1R1A, TES, KDELR1, OLAH, DUSP15, MS4A6E, PCDHGA12, ELMO3, SMUG1, CEP104, TRIM3, PLAAT2, FGF12, FIRRM, ACOT7, AK8,
S100A12, SP8, C5orf52, PHKB, SMC1B, NOL3, CCDC182, IGFL3, EFNA3, STX1A, PGAP3, OLIG2, KRTAP19-7, CDSN, IL23A, PSAT1, RNASE13, RNF32, ZNF776, TEKT5, NIPA1, DHX32, AP3S2, PTH2R, CD1D,
ZKSCAN3, FAM107A, FCSK, NIPA2, TSC22D1, OR8U1, ZC3H7B, CCKBR, C8orf82, WDR90, EYA3, DEFB135, LGI2, GRM2, RNF26, CHRDL2, NEBL, GNG3, TMEM80, CDCA7, KRT80, HMX1, HOXC13, PLOD3, ZNF829,
KRT35, HOXA5, RPS6KC1, BPNT2, PLXDC1, SIK1, CES1, ZNF850, BRD3, TIGD4, MTMR6, CLRN1, CFTR, NTHL1, ZDHHC3, PCED1B, SYT11, HTR1E, PIAS4, ZNF106, TNNT1, ZNF473, IQCN, PPP1R17, SEMA4A,
ATP5MK, NOSTRIN, ZC2HC1A, ACHE, NOTCH2, HIF1AN, SLCO6A1, UNC5D, COL5A2, TTC8, MAMLD1, HFE, SPIC, OPCML, LAMC2, FAM131B, TYMP, GNAQ, GCSAML, CDC42BPG, BEND2, TPRG1L, MSH2, BMP8B, WSCD2,
TTC28, ZIC4, GCNA, TAC3, F10, PPP2CB, TBCEL, KLHL20, CD200R1, AP1G2, SMTN, RILP, DHRS4L2, DUSP16, FHIT, WNK4, SIGMAR1, HERC3, DGKA, HOXA9, ZNF34, CLEC3B, TBC1D24, PRAMEF14, RBP7,
ZNF486, LYPD6B, NCOA1, ELF5, SLC25A13, MYCBPAP, KRT28, FAM171B, EFEMP2, NUDT16L1, ZSCAN29, YTHDC2, ZNF664, RBM46, KRT12, PABPN1L, BTBD9, DNM3, MORC1, MYBPC1, TMEM117, TRDMT1, SIRT7, CD99L2, GH2,
DCTPP1, OR5A2, ABHD3, ANKRD24, ANKRD30B, KLHDC1, BEST4, MARK4, RHPN1, DOK6, CD69, ENTREP2, CTDSP1, ARMCX4, OR4D1, PSEN1, TSPAN5, ERCC1, CD9, KLF6, GIMAP7, SDHAF1, SH3GL3, USP51, IRF2BP1,
DBH, XAGE3, OLIG3, CCR4, SYCE1L, YPEL4, H1-4, CYP26A1, GNAT2, IFNL3, OS9, SERPINE3, INSYN1, TTC22, ACTRT3, DNAAF4, NKX3-1, HJV, TMEM100, EIF5A2, DYNC2LI1, FLAD1, LYPD6, KLHDC10, STK40,
OR6C76, FGL2, OR1L3, SLC30A8, ZNF432, ARL6IP5, RHOC, GPX5, MACROD1, NREP, SIRPD, LDLRAD1, TSGA10, PLAC9, TMEM143, SLC38A4, GPX8, ZSCAN10, WFDC1, SMCO3, TCF7L1, PAN2, CNTN6, MYL5, SPMIP9,
OR8K5, NEU3, FAM89B, GABRQ, RASGEF1A, CAMK2G, OMD, H2AC25, DKK1, SPMAP1, PPP4R3A, ERCC5, VSX1, NT5DC2, CTSO, CABLES1, LRFN5, CLEC4C, VRTN, RAB3IL1, CTF1, KRTAP10-5, HLA-B, XYLT1, PNPLA8,
PCDHGB7, MCEE, APEX1, HORMAD1, RABL2A, PDZRN4, ALDH1A3, IFNAR2, LGALS14, SLC2A4, TLCD4, FKBP5, IZUMO3, CNTFR, ZNF26, CNIH1, MOK, GSTM5, ARFGEF1, SLAMF6, RAB4A, SPATA31G1, RASD1, EFCAB6, C6orf163,
SUGCT, ETFRF1, DYRK3, CPT2, PSG3, HOXD9, R3HDML, DEFB113, DYRK4, SYNDIG1, MIF4GD, FOXG1, SLITRK4, UCN3, ZKSCAN4, ARHGEF19, UPF3A, MAP9, PLPPR5, TANGO2, DACT2, ZNF234, CLTCL1, HNRNPA0, WFIKKN1,
SELENOV, ZACN, LRRC42, FAM81B, LTF, MAP3K21, ZNF470, BCO2, ZNF423, ZYG11B, EPM2A, KRTAP22-2, OTC, TCIRG1, SAXO1, RCOR2, STAMBPL1, KLHL21, DTX1, SLC35E3, DENND5B, SMIM9, KIF2C, CD164L2, FEZF2,
BMAL2, IL18, VAX2, USP20, PPP1R16B, SLC12A9, HNF1B, RNASE11, ZNF225, C1orf174, OR6K2, GFRA1, ACOT6, PDHA2, COMMD6, ANKDD1A, BNIP3, GNGT1, DPP7, PTGFR, PIP4P2, PTGES3, RAB11A, NMRK1, MYH13,
TNNI3K, SPINDOC, BCLAF3, CCDC50, EZH1, HAT1, KLKB1, SLC15A1, ALKBH4, ZNF425, HDGFL3, HSPB9, CCDC30, IFNL1, BMAL1, HIBADH, ST8SIA6, CSMD1, GCFC2, SKIL, RASL10B, COXFA4L2, CDK2AP1, CDA, SPMIP8,
APH1A, OR5M10, PPP1R27, MAB21L2, TBCCD1, ANGPT2, ETFDH, MYRF, IQCH, ASIC2, RERGL, TMEM109, EPGN, TRPC1, IL10RB, ATXN7L3B, ACACB, DEPDC1B, PDLIM2, PDE8B, PCDHB3, SLC16A12, TNS3, MT1X, OR13C3,
ACSF3, PCGF5, IRF2BPL, SYT16, NXPE4, ZBTB8A, SLC39A4, MPG, ZNF488, GBE1, HAO1, CD7, DPM2, FBXO25, JAKMIP2, COIL, THAP6, ZNF711, GDAP2, CHST12, BATF2, NBEA, ARPC5, HPGDS, IL17REL,
NIPSNAP1, OTUB1, TAS2R41, PROCA1, HS3ST2, NISCH, ST8SIA2, FOXO3B, DNAJC30, ZNF319, PRKCA, MUC22, PTMS, GMNC, GUF1, ITPRID1, CXCL10, ACSM2B, ADRB2, GABRA6, PROCR, TBC1D13, CDC42EP2, TECR, AKAP7,
IFT25, EXD1, RANBP9, SLC5A7, GRID2, TRAF3IP2, ABCD2, USP33, ABHD17A, PYHIN1, DMKN, CEMP1, CLCN5, METTL15, SLC25A30, ITK, NOD2, LRRC45, SACK1C, HIPK1, IL1RAP, PCDH15, TMEM167A, GPR176, DTNA,
IL33, DNMBP, PXT1, BEX2, ZNF799, INHBA, AGTR1, ARHGEF4, IDH1, PLXDC2, ZNF324, WASHC3, COPS7B, CCRL2, SLC35A5, SEPTIN10, BAG4, UPK1B, E2F1, CEP72, TTBK2, TWF1, MYRIP, ANXA11, CPAMD8,
TRAF6, HNRNPH2, TM4SF20, DCLK1, GPR82, F2, SLC25A38, TPST2, LLGL2, CCR10, SLC1A6, LDB2, KCNK4, IL10, CACFD1, CKS2, LIPG, DUSP18, SEC23IP, SLC46A2, SNRK, SFXN1, MPZL1, SLC35E1, SCN10A,
SLC16A13, GABRB1, OSBPL1A, SNX12, COL11A1, LILRA2, SUMF1, PVR, CXCL14, KRTAP3-3, CEACAM6, PRCP, ZNF304, NRSN1, ANXA3, CCDC12, REL, ENTR1, RTL5, ABCG2, PAQR5, KMT5B, ZFYVE28, CPNE4, TMC6,
EMX2, VAMP4, LVRN, DEFB134, CHIC2, FAM9A, CEACAM8, BBX, EPS8, OR2V1

Gene set: RCC10RGB
cell line derived from Kidney Carcinoma Tumour (Cell Model Passports, SIDM00235)
Link: https://depmap.org/portal/cell_line/ACH-000189
